RPSB
Escherichia coli K-12, Enrichr library PPI Hub Proteins

Set type: proteins that physically interact with the named protein or belong to its complex
Resource: http://amp.pharm.mssm.edu/X2K

Genes (217):
adhE, aidB, alaS, atpD, btuE, btuR, cadA, murC, cbpA, cheA, cheW, cheY, clpB, clpP, cspC, cspD, cspG, CTSE, cutA, dctR, deaD, der, dmlR, dnaA, dnaB,
dnaE, dnaJ, dnaK, dsbA, dusC, era, erpA, fabA, fabZ, fbaA, cca, fdhD, ffh, fkpB, fldA, flgK, fliH, fliL, fliM, frvX, ftsA, ftsE, ftsZ, gatD, glmM,
glmU, glnB, prs, glyQ, GMHA1, greA, greB, groL, groS, grpE, grxD, gyrA, gyrB, cspB, hda, hfq, hisB, hns, holC, hrpA, hscB, hscC, hslR, hslU, HSPR,
htpG, hybC, ibpA, iclR, ihfA, ilvB, ilvE, infC, ispA, hslO, kdsA, leuS, lepA, ligA, fis, lldD, lon, lpxA, lpxB, lpxD, lysU, malQ, metA, minC, mlaC,
mnmE, msyB, mukB, murA, murE, murG, murI, napD, rnr, nusB, nusG, panD, parC, parE, plsB, pncB, polA, ppa, prfB, prmA, pssA, pth, purB, pyrH, ravA,
rcsA, recB, recE, rhaS, rho, ribD, tsaC, rlmB, rlmE, rlmH, rlmN, rluB, rluC, rne, rng, rnpA, rplD, rplJ, rpoA, rpoD, rpoS, rpoZ, rppH, rpsA, rpsE,
rpsF, rpsG, rpsO, rpsS, rsgA, rsmG, rsuA, rtcR, ruvB, sdhA, secA, map, smg, smpB, pheT, speA, srlR, srmB, clpA, spoT, thrS, tig, holE, topB, tpiA,
trmB, trpE, trpS, tufA, edd, ulaR, uvrC, uvrD, waaA, yacL, yafP, ybaK, ybaZ, ybcJ, ybeZ, ybhK, ybjX, ycgL, ycgY, ychJ, pgrR, ydhQ, ydiZ, msrC, yecA,
yfaL, yfhM, patZ, ygdG, fau, hemW, yhbQ, yhbY, yibA, yibL, yicC, yiiS, tsaE, yjeJ, ymjA, yqcA, yqgE
